Set: interdigitating reticulum cell
Species: Homo sapiens
Database: Harmonizome dataset TISSUES Text-mining Tissue Protein Expression Evidence Scores
Description: An antigen-presenting cell in the paracortex of lymph nodes, interacting with T lymphocytes. (BRENDA Tissue and Enzyme Source Ontology, BTO_0003672)
Set type: tissue
Association: protein-tissue associations from automated text-mining of biomedical literature
Measurement: association by text-mining

Genes (48):
- CRNN (cornulin)
- HAVCR1 (hepatitis A virus cellular receptor 1)
- LYZ (lysozyme)
- LDHD (lactate dehydrogenase D)
- OAT (ornithine aminotransferase)
- TNFRSF8 (TNF receptor superfamily member 8)
- PHYH (phytanoyl-CoA 2-hydroxylase)
- HAVCR2 (hepatitis A virus cellular receptor 2)
- ITGAX (integrin subunit alpha X)
- CTSE (cathepsin E)
- S100A9 (S100 calcium binding protein A9)
- B3GAT1 (beta-1,3-glucuronyltransferase 1)
- BMAL2 (basic helix-loop-helix ARNT like 2)
- ACP3 (acid phosphatase 3)
- CD68 (CD68 molecule)
- DUOXA1 (dual oxidase maturation factor 1)
- CD8B (CD8 subunit beta)
- FUT4 (fucosyltransferase 4)
- CD22 (CD22 molecule)
- CD1A (CD1a molecule)
- CSTA (cystatin A)
- CD53 (CD53 molecule)
- FSCN1 (fascin actin-bundling protein 1)
- SERPINA1 (serpin family A member 1)
- CD37 (CD37 molecule)
- CD14 (CD14 molecule)
- TNFRSF1A (TNF receptor superfamily member 1A)
- S100B (S100 calcium binding protein B)
- HLA-DRB4 (major histocompatibility complex, class II, DR beta 4)
- CD4 (CD4 molecule)
- CD33 (CD33 molecule)
- CD74 (CD74 molecule)
- PTPRC (protein tyrosine phosphatase receptor type C)
- CEACAM6 (CEA cell adhesion molecule 6)
- NBPF10 (NBPF member 10)
- CD82 (CD82 molecule)
- CD83 (CD83 molecule)
- DSP (desmoplakin)
- DNAH8 (dynein axonemal heavy chain 8)
- IL2RA (interleukin 2 receptor subunit alpha)
- CD81 (CD81 molecule)
- CD6 (CD6 molecule)
- IL1A (interleukin 1 alpha)
- TNF (tumor necrosis factor)
- VIM (vimentin)
- IL1B (interleukin 1 beta)
- MAG (myelin associated glycoprotein)
- ENO2 (enolase 2)
